# SP6 (Sp6 transcription factor)

Organism: Homo sapiens
Source: ChEA3 tissue library, brain
Content: genes co-expressed with the factor in samples of this tissue

Co-expressed genes (300):
CLDN6, DSP, CDH1, RHOXF1P3, ANO9, WNT6, KRT18, CTB-60B18.23, SPINT1, KRT8, RHOXF1P1, HAND1, CDH3, VGLL1, ADAMTSL4, KANK4, GDF6, GABRP, CGB7, BCAM, LYPD6B, IGF2, SLC2A3, TINAGL1, EDDM3A,
MFSD6L, RHOXF1P2, ITGB6, GATA3, VTCN1, TBX3, GRHL2, FREM2, HSPG2, RBBP8NL, COL17A1, EPCAM, CLDN7, ANXA3, BNC1, PRSS8, ESRP1, HAPLN1, PKP3, EPS8L2, TPM1, KDF1, VIT, CTB-60B18.22, LAMA5,
AP1M2, KRT19, ST14, SEMA3D, CTSV, AMOT, KB-1269D1.8, DSG2, CDC42BPG, CDX2, SACK1B, PRR15, ITGA9, SLC27A6, NBEAL2, CPZ, PKP2, F11R, PRSS22, MYL7, PERP, SLC7A5, ERVV-2, CASR, CDC50B,
ADAMTS18, HPGD, STK26, S100A11, OVOL1, PPL, PERM1, FBXL21P, CGN, EPAS1, CST6, LAMB1, CTAGE8, TEX28, RAB25, TP63, AHNAK, ANKRD63, DSC2, MYO1D, WDR86, RP11-449I17.9, BAMBI, ANKRD20A10P, DAG1,
FERMT1, PTPRF, SPINT2, ISYNA1, LGALS16, KRT18P37, RP11-68E19.1, OR51V1, FAM106DP, LRATD2, PTK7, MXRA5, TNFSF8, CRYBG2, ERRFI1, IRF6, ARHGEF34P, ARHGEF5, FBN3, ENPEP, JUP, SH2D4A, NTF4, PIEZO1, YAP1,
CGB8, NLRP7, TEAD3, ARSI, SACK1H, LCP1, TMEM54, SLCO2A1, GALNT3, GRB7, SMTNL2, KRT7, ZNF266, CAPN2, KRTAP19-1, COL18A1, CNOT12, MAN1A1, CAPN1, ZBED2, NDST1, HAND2, CRISP3, UTS2R, PLEKHN1,
FLNB, PRSS12, STXBP2, PRRT4, POGLUT3, PRAG1, CRYGN, GLB1, SLC12A4, COL5A1, ADGRG6, NHSL3, MME, LSR, TJP3, RGL3, KREMEN2, S100G, TJP2, DENND1C, FOXE3, COL12A1, SEMA3F, BDKRB2, FURIN,
CTAGE4, PAPPA2, CMTM6, LAD1, WNT2, AFAP1L2, MYOF, RBBP8P1, RAD23B, TRPV6, NPBWR1, PODXL, MPZL1, RP11-459D22.1, CLDN4, CARD11, ARHGAP29, CREB3L2, AGRN, FIGNL2, P2RY2, GANAB, LMNB2, RP3-492P14.2, MYH9,
TRIM28, JPH2, IGFBP3, PHLDB2, ACTN4, ABCG2, LMNTD2, LRP2, CALR, PAK6, MMP23A, PEAR1, ENTPD4, KLRC4-KLRK1, MYO1C, MDK, MYL9, GATA2, CYBA, PDLIM1, KCNK5, COL3A1, P4HB, ARHGAP28, PRKCSH,
RBM47, GATA6, CXCL14, PDIA3, IQGAP1, FTOP1, ENTPD8, KRT18P28, LAMC2, DOK4, EZR, FLNC, SEPTIN9, NECTIN2, BCL9L, LIPM, MMP9, LAMC1, S100A10, FBLN1, SLC38A1, STT3B, FN1, TPSP2, ANXA1,
LASP1, ZNF703, SBNO2, SVIL, SDC4, RBPMS, ITPR3, WDR1, EIF4G1, SLC7A2, HNRNPL, BMF, LAPTM4A, TMEM82, MXRA8, PXN, ALDH3B2, PLSCR5, FSTL1, COL5A2, DACT1, ZNF185, MEGF6, EPSTI1, IQGAP2,
RP11-598O12.1, RAVER1, RBMS1, B3GNT2, OBSL1, KCNN4, LRRN4, ADAMTS1, NACC1, ESYT2, MAN2B1, ARHGEF16, GREP1, CAPN6, FRAS1, CGB5, ISY1-RAB43, MAB21L4, SLC4A2, ACTN1, PKDCC, GPR87, FLNA, PBX2, SRC
